Organism: Schizosaccharomyces pombe
Source: Gene Ontology annotations
Aspect: biological process
Evidence codes: IBA biological aspect of ancestor; IEA electronic annotation; ISO sequence orthology

Genes annotated directly (6):
- cdh1 (SSU rRNA dimethylase): involved in, ISO
- rio1 (RIO family protein kinase): involved in, ISO
- slx9 (ribosome biogenesis protein): involved in, IEA; ISO
- utp4 (U3 snoRNP protein Utp4): involved in, IEA; IBA
- utp6 (U3 snoRNP-associated protein Utp6): involved in, IEA; IBA
- utp8 (protein Utp8): involved in, ISO

Genes annotated directly: involved in, IBA (23):
- bfr2 (traub family ribosome biogenesis protein)
- bms1 (GTP-binding protein Bms1)
- dhx37 (ATP-dependent RNA helicase Dhr1)
- efg1 (rRNA-processing protein)
- enp2 (rRNA processing protein Enp2)
- faf1 (rRNA processing protein Faf1)
- lcp5 (U3 snoRNP-associated protein Lcp5)
- pwp2 (U3 snoRNP-associated protein Utp1)
- rps13 (40S ribosomal protein uS15)
- rps1601 (40S ribosomal protein uS9)
- rps1602 (40S ribosomal protein uS9)
- rrp36 (rRNA processing protein Rrp36)
- sof1 (U3 snoRNP-associated protein Sof1)
- tsr1 (ribosome biogenesis protein Tsr1)
- tsr2 (rRNA processing protein Tsr2)
- utp10 (U3 snoRNP-associated protein Utp10)
- utp23 (rRNA processing protein Utp23)
- utp24 (rRNA endonuclease Utp24)
- utp25 (U3 associated protein Utp25)
- utp3 (U3 snoRNP-associated protein Utp3)
- utp5 (U3 snoRNP-associated protein Utp5)
- utp502 (ribonucleoprotein complex protein Utp502)
- utp7 (U3 snoRNP-associated protein Utp7)

Further genes annotated to more specific terms (24):
enp1, esf2, kri1, noc4, nop9, pop100, pop23, pop4, pop5, pop7, pop8, rcl1, rmp1, rpl701, rpp1, rpp21, rpp40, rps21, rrp5, rrp9, rrs1, utp13, utp18, utp20

GO term: maturation of SSU-rRNA from tricistronic rRNA transcript (SSU-rRNA, 5.8S rRNA, LSU-rRNA)
Any process involved in the maturation of a precursor Small SubUnit (SSU) ribosomal RNA (rRNA) molecule into a mature SSU-rRNA molecule from the pre-rRNA molecule originally produced as a tricistronic rRNA transcript that contains the Small Subunit (SSU) rRNA, 5.8S rRNA, and the Large Subunit (LSU) in that order from 5' to 3' along the primary transcript.
Identifier: GO:0000462
Parent terms: is a maturation of SSU-rRNA
Child terms with annotated genes: endonucleolytic cleavage in ITS1 to separate SSU-rRNA from 5.8S rRNA and LSU-rRNA from tricistronic rRNA transcript (SSU-rRNA, 5.8S rRNA, LSU-rRNA) (20); endonucleolytic cleavage to generate mature 3'-end of SSU-rRNA from (SSU-rRNA, 5.8S rRNA, LSU-rRNA) (1); endonucleolytic cleavage to generate mature 5'-end of SSU-rRNA from (SSU-rRNA, 5.8S rRNA, LSU-rRNA) (5); endonucleolytic cleavage in 5'-ETS of tricistronic rRNA transcript (SSU-rRNA, 5.8S rRNA, LSU-rRNA) (8)
